# Skin Pigmentation

Organism: Homo sapiens
Source: Enrichr library PhenGenI Association 2021
Set type: genes mapped to variants associated with a trait
Resource: https://www.ncbi.nlm.nih.gov/gap/phegeni

Genes (18):
- RPL31P42 (ribosomal protein L31 pseudogene 42)
- GNG2 (G protein subunit gamma 2)
- DEF8 (differentially expressed in FDCP 8 homolog)
- RPL7AP62 (ribosomal protein L7a pseudogene 62)
- SLC24A5 (solute carrier family 24 member 5)
- MC1R (melanocortin 1 receptor)
- TUBB3 (tubulin beta 3 class III)
- EXOC2 (exocyst complex component 2)
- HERC2 (HECT and RLD domain containing E3 ubiquitin protein ligase 2)
- IRF4 (interferon regulatory factor 4)
- ID4 (inhibitor of DNA binding 4)
- OR7E159P (olfactory receptor family 7 subfamily E member 159 pseudogene)
- SPATA33 (spermatogenesis associated 33)
- RPL29P17 (ribosomal protein L29 pseudogene 17)
- SLC45A2 (solute carrier family 45 member 2)
- LSM1P1 (LSM1 pseudogene 1)
- RALY (RALY heterogeneous nuclear ribonucleoprotein)
- TYR (tyrosinase)
